# extrinsic ocular muscle

Organism: Mus musculus
Source: Alliance of Genome Resources curated wild-type expression
Aspect: anatomical structure

Genes expressed here (113):
- Actc1 (actin, alpha, cardiac muscle 1): (TS22, RNA in situ) PMID:1794310
- Acvrl1 (activin A receptor, type II-like 1): (TS28, knock-in reporter)
- Adar (adenosine deaminase, RNA-specific): (TS28, RNA in situ) PMID:15226823
- Alcam (activated leukocyte cell adhesion molecule): (TS23, RNA in situ) PMID:21267068
- Alx4 (aristaless-like homeobox 4): (TS23, RNA in situ) PMID:21267068
- Axl (AXL receptor tyrosine kinase): (TS28, knock-in reporter)
- Bmp3 (bone morphogenetic protein 3): (TS23, RNA in situ) PMID:21267068
- Casq2 (calsequestrin 2): (TS23, RNA in situ) PMID:31638440
- Cblb (Cbl proto-oncogene b): (TS23, RNA in situ) PMID:21267068
- Ccz1 (CCZ1 vacuolar protein trafficking and biogenesis associated): (TS23, RNA in situ) PMID:21267068
- Cd248 (CD248 antigen, endosialin): (TS22, knock-in reporter) PMID:21402174
- Cdh15 (cadherin 15): (TS24, RNA in situ) PMID:9675053
- Cdhr1 (cadherin-related family member 1): (TS23, RNA in situ) PMID:21267068
- Chrng (cholinergic receptor, nicotinic, gamma polypeptide): (TS23, RNA in situ) PMID:21267068; (TS22, RNA in situ) PMID:16826520
- Cpa6 (carboxypeptidase A6): (TS22, RNA in situ) PMID:15950771
- Cxcl12 (C-X-C motif chemokine ligand 12): (TS23, RNA in situ) PMID:21267068
- Dct (dopachrome tautomerase): (TS23, RNA in situ) PMID:21267068
- Dll1 (delta like canonical Notch ligand 1): (TS28, RT-PCR) PMID:25220152; (TS26, RT-PCR) PMID:25220152
- Dner (delta/notch-like EGF repeat containing): (TS23, RNA in situ) PMID:21267068
- Eln (elastin): (TS23, RNA in situ) PMID:21267068
- Epha3 (Eph receptor A3): (TS23, RNA in situ) PMID:21267068
- Ext1 (exostosin glycosyltransferase 1): (TS23, RNA in situ) PMID:21267068
- Fgf5 (fibroblast growth factor 5): (TS22, RNA in situ) PMID:16123981
- Fgf6 (fibroblast growth factor 6): (TS22, RNA in situ) PMID:8223280
- Fgfr4 (fibroblast growth factor receptor 4): (TS22, RNA in situ) PMID:20131355
- Fgfrl1 (fibroblast growth factor receptor-like 1): (TS26, RT-PCR) PMID:25172430
- Fibin (fin bud initiation factor homolog (zebrafish)): (TS23, RNA in situ) PMID:21267068
- Flnc (filamin C, gamma): (TS23, RNA in situ) PMID:21267068
- Fn1 (fibronectin 1): (TS24, immunohistochemistry) PMID:8937746
- Foxo1 (forkhead box O1): (TS26, knock-in reporter) PMID:21397048
- Foxp2 (forkhead box P2): (TS23, RNA in situ) PMID:21267068
- Fus (fused in sarcoma): (TS22, RNA in situ) PMID:12950080
- Gpc1 (glypican 1): (TS23, RNA in situ) PMID:21267068
- Gpc4 (glypican 4): (TS23, RNA in situ) PMID:21267068
- Grin2a (glutamate receptor, ionotropic, NMDA2A (epsilon 1)): (TS23, RNA in situ) PMID:21267068
- Hjv (hemojuvelin BMP co-receptor): (TS28, RNA in situ) PMID:15053976
- Hs6st2 (heparan sulfate 6-O-sulfotransferase 2): (TS22, RNA in situ) PMID:15499561
- Il1rapl1 (interleukin 1 receptor accessory protein-like 1): (TS23, RNA in situ) PMID:21267068
- Irx1 (Iroquois homeobox 1): (TS23, RNA in situ) PMID:21267068
- Itih5 (inter-alpha-trypsin inhibitor, heavy chain 5): (TS23, RNA in situ) PMID:21267068
- Jag1 (jagged 1): (TS23, RNA in situ) PMID:21267068
- Kank4 (KN motif and ankyrin repeat domains 4): (TS23, RNA in situ) PMID:21267068
- Kcnd2 (potassium voltage-gated channel, Shal-related family, member 2): (TS23, RNA in situ) PMID:21267068
- Kera (keratocan): (TS23, RNA in situ) PMID:21267068
- Kif21a (kinesin family member 21A): (TS28, western) PMID:22465342
- Kif26b (kinesin family member 26B): (TS23, RNA in situ) PMID:21267068
- Klhl1 (kelch-like 1): (TS23, RNA in situ) PMID:21267068
- Lifr (LIF receptor alpha): (TS23, RNA in situ) PMID:21267068
- Lum (lumican): (TS22, RNA in situ) PMID:9606218
- Man1a (mannosidase 1, alpha): (TS23, RNA in situ) PMID:21267068
- Map2k1 (mitogen-activated protein kinase kinase 1): (TS22, RNA in situ) PMID:9149902
- Map2k2 (mitogen-activated protein kinase kinase 2): (TS22, RNA in situ) PMID:9149902
- Mfap5 (microfibrillar associated protein 5): (TS23, RNA in situ) PMID:21267068
- Mirg (miRNA containing gene): (TS23, RNA in situ) PMID:21267068
- Myh1 (myosin, heavy polypeptide 1, skeletal muscle, adult): (TS26, immunohistochemistry) PMID:25220152
- Myh15 (myosin, heavy chain 15): (TS28, RT-PCR) PMID:19948655
- Myh2 (myosin, heavy polypeptide 2, skeletal muscle, adult): (TS26, immunohistochemistry) PMID:25220152
- Myh3 (myosin, heavy polypeptide 3, skeletal muscle, embryonic): (TS26, RT-PCR) PMID:25172430
- Myh4 (myosin, heavy polypeptide 4, skeletal muscle): (TS28, RT-PCR) PMID:19948655
- Myh6 (myosin, heavy polypeptide 6, cardiac muscle, alpha): (TS23, RNA in situ) PMID:21267068
- Myh7 (myosin, heavy polypeptide 7, cardiac muscle, beta): (TS26, RT-PCR) PMID:25172430; (TS28, RT-PCR) PMID:19948655
- Myh7b (myosin, heavy chain 7B, cardiac muscle, beta): (TS28, RT-PCR) PMID:19948655
- Myh8 (myosin, heavy polypeptide 8, skeletal muscle, perinatal): (TS26, RT-PCR) PMID:25172430
- Myl1 (myosin, light polypeptide 1): (TS26, RT-PCR) PMID:25172430
- Myl2 (myosin, light polypeptide 2, regulatory, cardiac, slow): (TS26, RT-PCR) PMID:25172430
- Myl3 (myosin, light polypeptide 3): (TS26, RT-PCR) PMID:25172430; (TS23, RNA in situ) PMID:21267068
- Mylpf (myosin light chain, phosphorylatable, fast skeletal muscle): (TS26, RT-PCR) PMID:25172430
- Myog (myogenin): (TS22, knock-in reporter) PMID:33602287
- Myom1 (myomesin 1): (TS28, RT-PCR) PMID:18177667
- Myom2 (myomesin 2): (TS28, RT-PCR) PMID:18177667
- Myom3 (myomesin family, member 3): (TS28, RT-PCR) PMID:18177667; (TS28, western) PMID:18177667
- Nedd4 (neural precursor cell expressed, developmentally down-regulated 4): (TS24, knock-in reporter) PMID:19345204
- Nefl (neurofilament, light polypeptide): (TS23, RNA in situ) PMID:21267068
- Nid1 (nidogen 1): (TS23, RNA in situ) PMID:21267068
- Npy2r (neuropeptide Y receptor Y2): (TS23, RNA in situ) PMID:21267068
- Nr2f2 (nuclear receptor subfamily 2, group F, member 2): (TS23, RNA in situ) PMID:21267068
- Nrk (Nik related kinase): (TS23, RNA in situ) PMID:21267068
- Ntn1 (netrin 1): (TS23, RNA in situ) PMID:21267068
- Olfm1 (olfactomedin 1): (TS23, RNA in situ) PMID:21267068
- Opa3 (optic atrophy 3): (TS28, immunohistochemistry) PMID:21613372; (TS24, immunohistochemistry) PMID:21613372
- Pam (peptidylglycine alpha-amidating monooxygenase): (TS23, RNA in situ) PMID:21267068
- Pax7 (paired box 7): (TS26, immunohistochemistry) PMID:25220152
- Pcdh11x (protocadherin 11 X-linked): (TS23, RNA in situ) PMID:21267068
- Pitrm1 (pitrilysin metallepetidase 1): (TS22, RNA in situ) PMID:19877269
- Pitx2 (paired-like homeodomain transcription factor 2): (TS28, knock-in reporter) PMID:17166778; (TS23, RNA in situ) PMID:21267068
- Pitx3 (paired-like homeodomain transcription factor 3): (TS22, RNA in situ) PMID:9620774; (TS24, RNA in situ) PMID:9620774
- Plpp3 (phospholipid phosphatase 3): (TS23, RNA in situ) PMID:21267068
- Prkd3 (protein kinase D3): (TS22, immunohistochemistry) PMID:18439271
- Prox1 (prospero homeobox 1): (TS22, RNA in situ) PMID:7908825
- Pygm (muscle glycogen phosphorylase): (TS23, RNA in situ) PMID:21267068
- Rgs5 (regulator of G-protein signaling 5): (TS28, knock-in reporter)
- Rimklb (ribosomal modification protein rimK-like family member B): (TS23, RNA in situ) PMID:21267068
- Robo1 (roundabout guidance receptor 1): (TS23, RNA in situ) PMID:21267068
- Rps9 (ribosomal protein S9): (TS26, RT-PCR) PMID:25172430
- Rspo2 (R-spondin 2): (TS23, RNA in situ) PMID:21267068
- Scx (scleraxis scleraxis bHLH transcription factor): (TS23, RNA in situ) PMID:21267068
- Sema5a (sema domain, seven thrombospondin repeats (type 1 and type 1-like), transmembrane domain (TM) and short cytoplasmic domain, (semaphorin) 5A): (TS28, knock-in reporter)
- Slc14a1 (solute carrier family 14 (urea transporter), member 1): (TS23, RNA in situ) PMID:21267068
- Slc26a7 (solute carrier family 26, member 7): (TS23, RNA in situ) PMID:21267068
- Slc5a3 (solute carrier family 5 (inositol transporters), member 3): (TS23, RNA in situ) PMID:21267068
- Slc6a2 (solute carrier family 6 (neurotransmitter transporter, noradrenalin), member 2): (TS23, RNA in situ) PMID:21267068
- Snap25 (synaptosomal-associated protein 25): (TS23, RNA in situ) PMID:21267068
- Sned1 (sushi, nidogen and EGF-like domains 1): (TS23, RNA in situ) PMID:21267068
- Tes (testin LIM domain protein): (TS23, RNA in situ) PMID:21267068
- Tle2 (transducin-like enhancer of split 2): (TS23, RNA in situ) PMID:21267068
- Tmod1 (tropomodulin 1): (TS23, RNA in situ) PMID:21267068
- Tnmd (tenomodulin): (TS24, RNA in situ) PMID:12714610; (TS28, RT-PCR) PMID:12714610; 1 more
- Tpm1 (tropomyosin 1, alpha): (TS23, RNA in situ) PMID:21267068
- Tppp3 (tubulin polymerization-promoting protein family member 3): (TS23, RNA in situ) PMID:21267068
- Traf3ip3 (TRAF3 interacting protein 3): (TS23, RNA in situ) PMID:21267068
- Ttn (titin): (TS23, RNA in situ) PMID:21267068
- Wnt4 (WNT family member 4): (TS26, RT-PCR) PMID:25172430
- Zfp703 (zinc finger protein 703): (TS23, RNA in situ) PMID:21267068

Identifier: EMAPA:18234
Parent terms: part of eye skeletal muscle
Child terms with annotated genes: oculomotor muscle (1)
